microRNA set: LRIG1
Species: Homo sapiens
Database: miEAA, NPInter mature

microRNAs (84):
hsa-miR-1246, hsa-miR-17-3p, hsa-miR-548w, hsa-miR-340-3p, hsa-miR-493-3p, hsa-miR-223-3p, hsa-miR-16-1-3p, hsa-miR-10b-3p, hsa-miR-577, hsa-miR-15b-3p, hsa-miR-337-3p, hsa-miR-23b-3p, hsa-miR-548n, hsa-miR-29b-1-5p, hsa-miR-766-3p, hsa-miR-374a-3p, hsa-miR-568, hsa-miR-130a-3p, hsa-miR-200a-3p, hsa-miR-761, hsa-miR-3163, hsa-miR-302a-3p, hsa-miR-497-3p, hsa-miR-4271, hsa-miR-130b-3p,
hsa-miR-548i, hsa-miR-548j-5p, hsa-miR-429, hsa-miR-2276-3p, hsa-miR-6838-5p, hsa-miR-548h-5p, hsa-miR-600, hsa-miR-374b-3p, hsa-miR-23a-3p, hsa-miR-218-2-3p, hsa-miR-15a-3p, hsa-miR-548b-3p, hsa-miR-200b-3p, hsa-miR-548d-3p, hsa-miR-200c-3p, hsa-miR-1283, hsa-miR-29b-2-5p, hsa-miR-4282, hsa-miR-559, hsa-miR-548l, hsa-miR-1305, hsa-miR-369-3p, hsa-miR-4254, hsa-miR-590-3p, hsa-miR-106a-3p,
hsa-miR-23c, hsa-miR-141-3p, hsa-miR-1183, hsa-miR-1324, hsa-miR-655-3p, hsa-miR-548a-5p, hsa-miR-3134, hsa-miR-218-1-3p, hsa-miR-584-5p, hsa-miR-186-3p, hsa-miR-335-3p, hsa-miR-4287, hsa-miR-195-3p, hsa-miR-545-3p, hsa-miR-486-3p, hsa-miR-1244, hsa-miR-548k, hsa-miR-149-3p, hsa-miR-1208, hsa-miR-1284, hsa-miR-424-3p, hsa-miR-548c-3p, hsa-miR-3121-3p, hsa-miR-624-3p, hsa-miR-3190-5p,
hsa-miR-513a-3p, hsa-miR-587, hsa-miR-3133, hsa-miR-4317, hsa-miR-3169, hsa-miR-3185, hsa-miR-2113, hsa-miR-548t-5p, hsa-miR-642a-5p
